Hermansky-Pudlak syndrome 9
Drosophila melanogaster, Alliance of Genome Resources disease annotations

A Hermansky-Pudlak syndrome that has material basis in homozygous mutation in the gene encoding palladin (BLOC1S6) on chromosome 15q21.

Identifier: DOID:0060547
Synonyms: HPS9
Parent terms: is a Hermansky-Pudlak syndrome
Evidence codes: IEA electronic annotation

Associated genes (1):
- Pldn (Pallidin): implicated, CEA (P{GD13391}unspecified) PMID:37682712; CEA (P{TRiP.HMS05728}unspecified) PMID:37682712 | implicated via orthology, IEA based on BLOC1S6 (Hsa), Bloc1s6 (Mmu)
